Organism: Mus musculus
Source: MSigDB 2026.2.Mm, GO molecular function

Members (15):
Chid1, Colec11, Itln1, Lgals1, Lgals12, Lgals3, Lgals9, Loxl2, Mbl1, Reg3b, Reg3d, Reg3g, Sele, Sell, Selp

Gene list: GOMF_OLIGOSACCHARIDE_BINDING
oligosaccharide binding
Exact source: GO:0070492
